Regulation of Oxidative Stress-Induced Intrinsic Apoptotic Signaling Pathway (GO:1902175)
Homo sapiens, Enrichr library GO Biological Process 2026

Set type: genes annotated to a Gene Ontology biological process
Resource: http://www.geneontology.org/

Genes (22):
GATA4 PARK7 HSPB1 SOD2 P4HB NME5 SIRT1 PPIA HTRA2 SOD1 SFPQ TREM2 UBQLN1 BAG5 FYN AKT1 VNN1 INS NOL3 MAPK7 PRODH NFE2L2
